Relations of Homo sapiens REXO5 in curated interaction databases, through Pathway Commons

REXO5 interacts with BPNT1 (IntAct/BioGRID) [PMID 28514442, 33961781]; CD6 (BioGRID) [PMID 33961781]; DCAF15 (BioGRID) [PMID 31452512]; DCAF8 (IntAct/BioGRID) [PMID 28514442, 33961781]; DNAJA2 (BioGRID) [PMID 33961781]; DQX1 (IntAct/BioGRID) [PMID 28514442, 33961781]; FKBP5 (BioGRID) [PMID 35271311]; IGBP1 (IntAct/BioGRID) [PMID 21988832]; INSYN1 (BioGRID) [PMID 33961781]; IQCF1 (IntAct/BioGRID) [PMID 28514442]; LMNB2 (BioGRID) [PMID 33961781]; LURAP1 (BioGRID) [PMID 33961781]; MAGEA9 (BioGRID) [PMID 33961781]; MAGEA9B (BioGRID) [PMID 33961781]; MAX (IntAct/BioGRID) [PMID 27705803, 33961781]; NOL4 (BioGRID) [PMID 33961781]; OC90 (BioGRID) [PMID 33961781]; PER2 (BioGRID) [PMID 33961781]; PKD1L2 (BioGRID) [PMID 33961781]; PTGES3 (BioGRID) [PMID 33961781, 35271311]; RAB2B (IntAct/BioGRID) [PMID 28514442]; RAMP2 (BioGRID) [PMID 33961781]; RANGRF (BioGRID) [PMID 33961781]; RBBP4 (BioGRID) [PMID 33961781]; S100B (BioGRID) [PMID 33961781].
REXO5 interacts with SCGB2A2 (BioGRID) [PMID 33961781]; SKAP1 (IntAct/BioGRID) [PMID 26186194, 28514442, 33961781]; TENT5A (IntAct/BioGRID) [PMID 28514442, 33961781]; UBA5 (IntAct/BioGRID) [PMID 28514442, 33961781]; WDR55 (IntAct/BioGRID) [PMID 28514442, 33961781]; ZCCHC10 (BioGRID) [PMID 33961781].